protein modification by small protein conjugation
Homo sapiens, Gene Ontology annotations

A protein modification process in which one or more groups of a small protein, such as ubiquitin or a ubiquitin-like protein, are covalently attached to a target protein.

Identifier: GO:0032446
Parent terms: is a protein modification by small protein conjugation or removal
Child terms with annotated genes: protein ubiquitination (589); protein sumoylation (52); ISG15-protein conjugation (6); protein urmylation (4); protein neddylation (16); protein ufmylation (7)
Aspect: biological process
Further genes annotated only to more specific terms: 647
Evidence codes: IBA biological aspect of ancestor; IDA direct assay; IEA electronic annotation; NAS non-traceable author statement

Genes annotated directly (3):
- UBD (ubiquitin like modifier D): involved in, NAS PMID:9368598
- ATG7 (autophagy related 7): involved in, IBA
- ATG10 (autophagy related 10): involved in, IDA PMID:16963840; IBA

Genes annotated directly: involved in, IEA (10):
UBA2 UBE2C UBE2G2 UBE2L3 UBE2L5 UBE2L6 UBE2M UBE2S UBE2T UBE2U
